Organism: Danio rerio
Source: Gene Ontology annotations
Aspect: biological process
Evidence codes: IBA biological aspect of ancestor

Genes annotated directly (1):
- hhatlb (hedgehog acyltransferase like, b): involved in, IBA

Further genes annotated to more specific terms (46):
yes1, ube2s, pef1, fbxo5, inavaa, aida, fyna, n4bp1, minar1, axin1, sirt2, usp44, brat1, dcun1d2b, gper1, rabl3, svbp, prrc1, dcun1d5, nxn, dcun1d2a, errfi1b, spoplb, mib1, dcun1d4,
dip2ba, ptpra, klhl40a, adcy5, nanos3, ubxn1, fynb, phf23a, zfyve28, fanci, mad2l2, mtbp, rtraf, mrnip, spopla, wnt11f2, phf23b, ndfip1l, klhl40b, zgpat, hdac10

GO term: regulation of protein modification process
Any process that modulates the frequency, rate or extent of the covalent alteration of one or more amino acid residues within a protein.
Identifier: GO:0031399
Parent terms: is a regulation of protein metabolic process
Regulates: regulates protein modification process
Child terms with annotated genes: regulation of protein phosphorylation (18); negative regulation of protein modification process (16); positive regulation of protein modification process (21); regulation of protein deacetylation (2); regulation of post-translational protein modification (25); regulation of protein acetylation (1); regulation of protein lipidation (1)
